negative regulation of endoplasmic reticulum stress-induced intrinsic apoptotic signaling pathway
Canis lupus familiaris, Gene Ontology annotations

Any process that stops, prevents or reduces the frequency, rate or extent of an endoplasmic reticulum stress-induced intrinsic apoptotic signaling pathway.

Identifier: GO:1902236
Synonyms: down regulation of apoptosis in response to ER stress; down regulation of apoptosis triggered by ER stress; down regulation of endoplasmic reticulum stress-induced apoptosis; down regulation of ER stress-induced apoptosis; down regulation of intrinsic apoptotic signaling pathway in response to endoplasmic reticulum stress; down regulation of intrinsic apoptotic signaling pathway induced by endoplasmic reticulum stress
Parent terms: is a regulation of endoplasmic reticulum stress-induced intrinsic apoptotic signaling pathway; is a negative regulation of response to endoplasmic reticulum stress; is a negative regulation of intrinsic apoptotic signaling pathway
Regulates: negatively regulates intrinsic apoptotic signaling pathway in response to endoplasmic reticulum stress
Child terms with annotated genes: negative regulation of endoplasmic reticulum stress-induced neuron intrinsic apoptotic signaling pathway (2)
Aspect: biological process
Evidence codes: IBA biological aspect of ancestor; IEA electronic annotation

Genes annotated directly (1):
- HERPUD1 (homocysteine inducible ER protein with ubiquitin like domain 1): involved in, IBA; IEA

Genes annotated directly: involved in, IEA (8):
- CREB3 (cAMP responsive element binding protein 3)
- IKBKG (inhibitor of nuclear factor kappa B kinase regulatory subunit gamma)
- LRRK2 (leucine rich repeat kinase 2)
- PRKN (parkin RBR E3 ubiquitin protein ligase)
- PTPN1 (protein tyrosine phosphatase non-receptor type 1)
- SELENOS (selenoprotein S)
- SYVN1 (synoviolin 1)
- XBP1 (X-box binding protein 1)

Further genes annotated to more specific terms (1):
HYOU1
